Organism: Mus musculus
Source: miEAA, miRTarBase mature

microRNAs (1):
mmu-miR-9-5p

microRNA set: Ccdc6
